Congenital contractural arachnodactyly ORPHA:115
Homo sapiens, Enrichr library Orphanet Augmented 2021

Set type: genes associated with a disease
Resource: http://www.orphadata.org/

Genes (101):
- SPARC (secreted protein acidic and cysteine rich)
- RNF217 (ring finger protein 217)
- WNT5A (Wnt family member 5A)
- CALD1 (caldesmon 1)
- WDFY3 (WD repeat and FYVE domain containing 3)
- CTBP2 (C-terminal binding protein 2)
- ADAMTS12 (ADAM metallopeptidase with thrombospondin type 1 motif 12)
- HS3ST3A1 (heparan sulfate-glucosamine 3-sulfotransferase 3A1)
- COL4A1 (collagen type IV alpha 1 chain)
- BASP1 (brain abundant membrane attached signal protein 1)
- VCAN (versican)
- ARHGEF40 (Rho guanine nucleotide exchange factor 40)
- LOX (lysyl oxidase)
- BNC1 (basonuclin zinc finger protein 1)
- MN1 (MN1 proto-oncogene, transcriptional regulator)
- SRPX (sushi repeat containing protein X-linked)
- NRG1 (neuregulin 1)
- DSE (dermatan sulfate epimerase)
- CLIC4 (CLIC family member 4)
- GJA1 (gap junction protein alpha 1)
- COL5A1 (collagen type V alpha 1 chain)
- FBN1 (fibrillin 1)
- VEGFC (vascular endothelial growth factor C)
- ANKRD50 (ankyrin repeat domain 50)
- BNC2 (basonuclin zinc finger protein 2)
- FST (follistatin)
- NID2 (nidogen 2)
- TRPC4 (transient receptor potential cation channel subfamily C member 4)
- MFAP2 (microfibril associated protein 2)
- FBN2 (fibrillin 2)
- EXTL3 (exostosin like glycosyltransferase 3)
- DZIP1 (DAZ interacting zinc finger protein 1)
- SLC6A15 (solute carrier family 6 member 15)
- KIRREL1 (kirre like nephrin family adhesion molecule 1)
- ADAMTS3 (ADAM metallopeptidase with thrombospondin type 1 motif 3)
- KIF13A (kinesin family member 13A)
- WWC2 (WW and C2 domain containing 2)
- PRICKLE1 (prickle planar cell polarity protein 1)
- NRP2 (neuropilin 2)
- NID1 (nidogen 1)
- LTBP1 (latent transforming growth factor beta binding protein 1)
- ZNF618 (zinc finger protein 618)
- ADAMTS7 (ADAM metallopeptidase with thrombospondin type 1 motif 7)
- SLIT2 (slit guidance ligand 2)
- MRC2 (mannose receptor C-type 2)
- ACTN1 (actinin alpha 1)
- LAMA1 (laminin subunit alpha 1)
- HMGA2 (high mobility group AT-hook 2)
- GPR161 (G protein-coupled receptor 161)
- CDH2 (cadherin 2)
- EPHB2 (EPH receptor B2)
- FSTL1 (follistatin like 1)
- P3H3 (prolyl 3-hydroxylase 3)
- FAT4 (FAT atypical cadherin 4)
- PABPC4L (poly(A) binding protein cytoplasmic 4 like)
- LOXL1 (lysyl oxidase like 1)
- MOXD1 (monooxygenase DBH like 1)
- VCL (vinculin)
- GPX8 (glutathione peroxidase 8 (putative))
- GNB4 (G protein subunit beta 4)
- GLI2 (GLI family zinc finger 2)
- GDF6 (growth differentiation factor 6)
- P3H2 (prolyl 3-hydroxylase 2)
- TENM3 (teneurin transmembrane protein 3)
- TSHZ3 (teashirt zinc finger homeobox 3)
- GLI3 (GLI family zinc finger 3)
- RAB34 (RAB34, member RAS oncogene family)
- TUBB6 (tubulin beta 6 class V)
- IGF2BP2 (insulin like growth factor 2 mRNA binding protein 2)
- RHOBTB1 (Rho related BTB domain containing 1)
- PRSS35 (serine protease 35)
- FN1 (fibronectin 1)
- EXT1 (exostosin glycosyltransferase 1)
- WLS (Wnt ligand secretion mediator)
- PXDN (peroxidasin)
- PTX3 (pentraxin 3)
- COL4A2 (collagen type IV alpha 2 chain)
- SEMA3A (semaphorin 3A)
- DZIP1L (DAZ interacting zinc finger protein 1 like)
- COL11A1 (collagen type XI alpha 1 chain)
- NDST1 (N-deacetylase and N-sulfotransferase 1)
- EVC (EvC ciliary complex subunit 1)
- SH3PXD2B (SH3 and PX domains 2B)
- SFRP1 (secreted frizzled related protein 1)
- MARVELD1 (MARVEL domain containing 1)
- MMP2 (matrix metallopeptidase 2)
- PCDH18 (protocadherin 18)
- RTL8B (retrotransposon Gag like 8B)
- LOXL2 (lysyl oxidase like 2)
- LAMC1 (laminin subunit gamma 1)
- CKAP4 (cytoskeleton associated protein 4)
- TWIST2 (twist family bHLH transcription factor 2)
- PDGFC (platelet derived growth factor C)
- ADAM12 (ADAM metallopeptidase domain 12)
- LATS2 (large tumor suppressor kinase 2)
- COL4A6 (collagen type IV alpha 6 chain)
- ZNF697 (zinc finger protein 697)
- LRP1 (LDL receptor related protein 1)
- SYDE1 (synapse defective Rho GTPase activating protein 1)
- SERPINH1 (serpin family H member 1)
- FZD2 (frizzled class receptor 2)
